Gene list: TG(18:1(9Z)/20:4(5Z,8Z,11Z,14Z)/22:5(7Z,10Z,13Z,16Z,19Z))
Species: Homo sapiens
Database: Harmonizome dataset HMDB Metabolites of Enzymes
Link: http://www.hmdb.ca/metabolites/HMDB50098
Set type: metabolite
Association: protein-metabolite associations by manual literature curation
Measurement: association by literature curation

Genes (34):
DGAT2 LIPC PLB1 MOGAT1 LIPE APOC3 DGAT1 CPT1A PNPLA4 PNLIPRP2 LIPA LIPG SLC27A1 APOE MOGAT2 APOA1 MTTP APOA4 CPT1B APOA5 P4HB PNLIPRP1 LIPF CES1 CETP
CD36 LPL PNLIP MGLL PNPLA3 APOB CPT2 MOGAT3 CEL
